Organism: Homo sapiens
Source: Harmonizome dataset HMDB Metabolites of Enzymes
Set type: metabolite
Association: protein-metabolite associations by manual literature curation
Measurement: association by literature curation

Genes (10):
- ACAA1 (acetyl-CoA acyltransferase 1)
- ACAA2 (acetyl-CoA acyltransferase 2)
- ACAT1 (acetyl-CoA acetyltransferase 1)
- ACAT2 (acetyl-CoA acetyltransferase 2)
- EHHADH (enoyl-CoA hydratase and 3-hydroxyacyl CoA dehydrogenase)
- HADH (hydroxyacyl-CoA dehydrogenase)
- HADHA (hydroxyacyl-CoA dehydrogenase trifunctional multienzyme complex subunit alpha)
- HADHB (hydroxyacyl-CoA dehydrogenase trifunctional multienzyme complex subunit beta)
- HSD17B10 (hydroxysteroid 17-beta dehydrogenase 10)
- HSD17B4 (hydroxysteroid 17-beta dehydrogenase 4)

Gene list: 3-Oxohexanoyl-CoA
An oxo-fatty acyl-CoA that results from the formal condensation of the thiol group of coenzyme A with the carboxylic acid group of 3-oxohexanoic acid. (Chemical Entities of Biological Interest Ontology, CHEBI_27648)
Link: http://www.hmdb.ca/metabolites/HMDB03943
